# positive regulation of cap-independent translational initiation

Organism: Macaca mulatta
Source: Gene Ontology annotations
Aspect: biological process
Evidence codes: IEA electronic annotation

Any process that activates or increases the frequency, rate or extent of cap-independent translational initiation.

Genes annotated directly (3):
- METTL3 (methyltransferase 3, N6-adenosine-methyltransferase complex catalytic subunit): involved in, IEA
- NCK1 (NCK adaptor protein 1): involved in, IEA
- YTHDF2 (YTH N6-methyladenosine RNA binding protein F2): involved in, IEA

Identifier: GO:1903679
Synonyms: up regulation of cap-independent translational initiation; up-regulation of cap-independent translational initiation; upregulation of cap-independent translational initiation
Parent terms: is a regulation of cap-independent translational initiation; is a positive regulation of cytoplasmic translational initiation
Regulates: positively regulates cap-independent translational initiation
